# (4S)-4-hydroxy-2-oxoglutarate aldolase activity

Organism: Xenopus tropicalis
Source: Gene Ontology annotations
Aspect: molecular function
Evidence codes: IEA electronic annotation

Catalysis of the reaction:(4S)-4-hydroxy-2-oxoglutarate = pyruvate + glyoxylate. Specific for the (4S) enantiomer of 4-hydroxy-2-oxoglutarate.

Genes annotated directly (1):
- hoga1 (4-hydroxy-2-oxoglutarate aldolase 1): enables, IEA

Identifier: GO:0106009
Parent terms: is a oxo-acid-lyase activity
